# endo-1,4-beta-xylanase activity

Organism: Arabidopsis thaliana
Source: Gene Ontology annotations
Aspect: molecular function
Evidence codes: IBA biological aspect of ancestor; IDA direct assay; IEA electronic annotation; ISS sequence or structural similarity

Catalysis of the endohydrolysis of (1->4)-beta-D-xylosidic linkages in xylans.

Genes annotated directly (12):
- AT1G10050 (glycosyl hydrolase family 10 protein / carbohydrate-binding domain-containing protein): enables, IEA; IBA; ISS PMID:12154138
- AT2G14690 (Glycosyl hydrolase superfamily protein): enables, IEA; IBA; ISS PMID:12154138
- AT4G00890 (proline-rich family protein): enables, ISS PMID:12154138
- AT4G08160 (glycosyl hydrolase family 10 protein / carbohydrate-binding domain-containing protein): enables, IEA; IBA; ISS PMID:12154138
- AT4G33810 (Glycosyl hydrolase superfamily protein): enables, IEA; IBA
- AT4G33820 (Glycosyl hydrolase superfamily protein): enables, IEA; IBA
- AT4G33830 (Glycosyl hydrolase family 10 protein): enables, IBA; IEA
- AT4G33840 (Glycosyl hydrolase family 10 protein): enables, IEA
- AT4G33860 (Glycosyl hydrolase family 10 protein): enables, IBA; IEA
- AT4G38300 (glycosyl hydrolase family 10 protein): enables, IBA; IEA
- AT4G38650 (Glycosyl hydrolase family 10 protein): enables, IEA
- RXF12 (glycosyl hydrolase family 10 protein / carbohydrate-binding domain-containing protein): enables, IDA PMID:12154138; IEA; IBA

Identifier: GO:0031176
Parent terms: is a xylanase activity
